# JUNB (JunB proto-oncogene, AP-1 transcription factor subunit)

Organism: Homo sapiens
Source: ChEA3 tissue library, pancreas
Content: genes co-expressed with the factor in samples of this tissue

Co-expressed genes (300):
AGPAT2, CEBPD, GADD45G, C2CD4B, PCSK1N, MAP1LC3A, RAB24, ID1, RAB26, SSBP4, GCGR, SOCS1, CLDN3, RTL8C, GPSM1, CST3, DIPK1B, SAMD11, TPGS1, TMEM37, SMARCD3, RP11-599B13.6, TMEM61, CIB1, TMPRSS6,
LMO1, SCAND1, STX16-NPEPL1, MIF, PPP1R35, KISS1R, B3GNT8, RASD1, SCN1B, TECR, GADD45B, TNFRSF12A, RPL21P122, CRIP2, NOL3, EGFL7, ZNF580, SELENOW, FAM27B, PIN1, CCS, STX1A, CDC34, CXXC5, NLRP1,
ECEL1, C1QL1, COMTD1, CALY, FBXL15, HPN, NICOL1, SYNE4, TMEM238, CD72, POMC, RP11-545G3.2, DPP7, ARSA, RNASEK, DDRGK1, RTL8A, TGFBR3L, CHST8, PHPT1, AVP, METRN, RAB11B, CRB3, PEMT,
SSR4, DEPP1, CCDC12, ARL4D, CD14, HSPB1, ARL6IP4, ANKRD65, NDUFS7, RP11-116B19.2, SRRM3, RP11-208G20.2, GNPTG, RP11-1134I14.4, ZNF524, MCRIP1, DNLZ, FAM89B, AC007325.4, SDR39U1, SPAG4, IER3, F12, AC018755.16, TMUB1,
AC007326.9, LRRC24, PDLIM4, MNX1, ARF5, ZNF775, COX7A1, CHLSN, BBLN, B3GALT4, MZT2B, RP11-54C4.2, CABP7, ROMO1, TMEM205, NDUFA3, COPE, P4HTM, AC079150.2, C8orf82, SELENOM, CYP27A1, TSR3, NDUFA13, SIL1,
RABAC1, TAMALIN, B3GAT3, GEMIN8P3, GPX4, ZNF446, ATP5F1D, C19orf81, AC073264.6, WNT4, MRPL41, KRT10, NPDC1, RGS16, FFAR1, GPR6, RNF126, RHBDD2, LIN7B, IL17RB, NDUFA11, CDKN1A, ID4, NPM2, ZNF444P1,
ENDOG, MEIS3, ABHD14A, NME3, ADM, NT5C, RBP1, REX1BD, ZSCAN18, RP11-476I15.6, SMIM29, NDUFB1P2, AC000095.12, ECI1, AOPEP, FAM131C, KNDC1, ZFAND2B, TMEM54, SMIM22, HAGH, CAMK2B, SMIM18, NDUFAF3, TMEM59L,
FAAP20, DOHH, H3P6, RTL8B, OLIG1, PTP4A3, TRIR, NARF, STBD1, TSTD1, SERTAD1, TMEM176A, ATP6V0B, CCDC124, TCEA2, DHRS2, ARL16, GADD45GIP1, AC241585.1, IFI27L2, CPNE9, NAPA, DACH2, CR392000.1, CRLF1,
MLXIPL, TOLLIP, RP11-354B3.1, STUB1, PEX16, YPEL3, NDUFC1, CH17-472G23.2, RP11-46H11.2, SNCB, CRELD1, TMEM160, DISP3, TIMP1, TZMP1, NUDT18, AC104451.2, KCNK12, CTA-292E10.7, HEBP2, C21orf58, GRIN3B, GUK1, BCKDHA, NDUFB7,
SCRN2, OXT, MICOS13, COX17, KRTCAP2, SELENOH, EDF1, SDHAF1, CDKN1C, PRDX5, CYB561D2, THAP7, VEGFB, NUBP2, CCR10, IER2, CYSTM1, SPSB3, HSD17B14, GPS2, CFAP95, OGFOD3, RP11-404K5.1, MIEN1, ZDHHC12,
DNAJC12, OAZ1, SSNA1, RBP4, ALKBH6, ELOF1, HSD11B1L, STARD10, CTU1, CD99, CTC-435M10.3, CFC1, BCL3, TRAPPC5, ZNRF2P3, TMEM179B, ROGDI, KCNG2, CUTA, MCOLN1, CNP, FFAR4, PTGES2, GCK, AC002398.9,
RTBDN, RPH3AL, PRAF2, GIPR, TMEM175, CHMP2A, DGCR5, RPL23AP36, DPM3, PRDX2, PTRH1, SYNGR3, THA1P, AMPD2, KRTAP4-3, TIMM17B, COA3, SHARPIN, EPOR, MTND5P22, CDIPT, NEURL1, NINJ1, KRTCAP3, CISD3
